Organism: Dictyostelium discoideum
Source: Gene Ontology annotations
Aspect: molecular function
Evidence codes: IBA biological aspect of ancestor; IEA electronic annotation; ISS sequence or structural similarity

Genes annotated directly (2):
- DDB_G0283121: enables, IBA
- DDB_G0280291: enables, IEA; ISS; IBA

GO term: methenyltetrahydrofolate cyclohydrolase activity
Catalysis of the reaction: 5,10-methenyltetrahydrofolate + H2O = 10-formyltetrahydrofolate.
Identifier: GO:0004477
Synonyms: 5,10-methenyl-THF cyclohydrolase activity
Parent terms: is a cyclohydrolase activity
